Organism: Danio rerio
Source: Alliance of Genome Resources disease annotations
Evidence codes: IEA electronic annotation

Associated genes (1):
- uroc1 (urocanate hydratase 1): implicated via orthology, IEA based on UROC1 (Hsa)

Disease: urocanase deficiency
A histidine metabolism disease characterized by urocanic aciduria and other variable manifestations including intellectual disability and intermittent ataxia that has material basis in mutation homozygous or compound heterozygous in the UROC1 gene on chromosome 3q21.3.
Identifier: DOID:0112180
Synonyms: encephalopathy due to urocanase deficiency; high urine urocanic acid levels; urocanate hydratase deficiency; urocanic aciduria; UROCD
Parent terms: is a autosomal recessive disease; is a histidine metabolism disease
